Organism: Mus musculus (genes given as human orthologs)
Source: Harmonizome dataset MPO Gene-Phenotype Associations
Set type: phenotype
Association: gene-phenotype associations from phenotyping studies of knockout mice
Measurement: association by various assays depending on phenotype

Genes (8):
- HEY2 (hes related family bHLH transcription factor with YRPW motif 2)
- ARSB (arylsulfatase B)
- KLF3 (KLF transcription factor 3)
- ERBB3 (erb-b2 receptor tyrosine kinase 3)
- EPHA3 (EPH receptor A3)
- GATA4 (GATA binding protein 4)
- CITED2 (Cbp/p300 interacting transactivator with ED-rich tail 2)
- IDUA (alpha-L-iduronidase)

Gene set: atrioventricular valve regurgitation
the backward reflux of blood through the atrioventricular valve, due to insufficiency caused by disease, aging or congenital malformation (Mammalian Phenotype Ontology, MP_0006046)
Link: http://www.informatics.jax.org/searches/Phat.cgi?id=MP:0006046
